Organism: Homo sapiens
Source: ChEA3 tissue library, urinary
Content: genes co-expressed with the factor in samples of this tissue

Co-expressed genes (300):
MEF2D, NFIX, ZNF384, PHF2, NCOR2, WASF2, TAB2, UBAP2L, NCOA6, PHF21A, PATL1, RELA, CRTC2, FCHSD2, GNAS, RIN3, SERTAD2, ASAP1, SAP130, CDK19, ZMIZ1, CREBBP, FAM193A, AFAP1, ARHGEF2,
ATP2A2, BCL9L, MED12, MAMLD1, EMP1, PIAS3, RBM24, EMSY, USP7, KLF4, GLI2, RPSAP53, ATN1, NR1D1, FOSL1, VEZF1, CBFA2T3, PCIF1, CCNK, ZFP36L1, DVL3, HNRNPUL2, FKBP15, UBAP1, ELF4,
HDAC4, RCOR1, LATS2, CMIP, MARK2, SMG7, SP2, OSR2, RPRD2, FBXL7, ABL1, CYTH3, TEAD1, MAST2, HSPA8P1, MRTFA, RASA3, RANBP9, SPATA2, PCDHGA2, ANKHD1-EIF4EBP3, WAC, TMEM131, KAT6A, MTCL2,
RNF38, HNRNPUL1, PAK2, JOSD1, KDM6B, ZSWIM6, NDST2, RNF44, ATXN2L, CNOT3, MAML1, NCOA5, SF3B4, AXL, ADGRE5, TJP1, HNRNPUL2-BSCL2, SEC24C, GBF1, SIK3, TRIM3, NDE1, MYO9B, LMNA, PRDM11,
TULP3, MBD6, SRCAP, FZD2, MYO18A, PTPN23, EP400, CLEC16A, RHBDF1, GABRA3, FBRS, LRRC8A, SLAIN2, MAP4K4, NRF1, GRIN2D, SH3PXD2B, FEM1C, PRKACA, ARHGAP26, CSGALNACT2, RP11-697E2.7, FMNL3, RAB7A, PHLDA1,
RNF19B, MBOAT1, LPAR1, SRPRA, ACKR3, MAPK7, GIT1, MED15, SF1, PHF19, INSYN2B, GPATCH8, CTD-2132N18.3, FMNL1, UAP1, AMOTL2, UBALD2, EPHB3, KCMF1, RASSF3, ZNF592, ELK3, VENTXP5, SAGE1, BAZ2A,
TPM4, UBE2R2, USP12, HIPK1, ACTN4, MED1, LDLRAD3, TIMP2, NR4A2, AC016708.2, MINK1, EPHA2, FAM167A, PPP1R18, NKX6-3, GNA12, CGB7, RANBP10, NXF2B, ABI1, COL6A1, STK40, DDX3Y, NR3C1, STK38,
ETV5, ITGB1P1, CTD-2313D3.1, DAG1, AMER1, RP13-128O4.3, HIVEP1, CNNM4, CCDC6, ZC3H7A, FOSB, FNBP1, MBNL1, ATF7, BCORL1, TMEM184B, PIP5K1C, BRD4, OLR1, MSL2, SF3A1, NR2F2, ACTBP1, ARHGAP35, R3HDM1,
AC009237.17, AC009238.7, ZNF319, UBQLN1, EP300, TLN1, FLNA, CAP2, PEDS1-UBE2V1, SYVN1, COL6A2, RFX7, CIZ1, GAB2, DUSP5, DEF6, SEC14L1P1, TCF20, GOLGA1, SNRNP200, FZD10, RNF182, ELF1, CT45A10, KDM2A,
NOTCH2, ZHX2, FAM120A, CTD-2410N18.5, B4GALT5, MAP4, BCL9, ANKRD52, SIAH2, SBNO2, FBLN2, DENND5A, ETS1, PICALM, RP11-388K12.3, JUN, ZEB2, PITPNM3, PLEC, RFX2, MARCHF4, TMEM63B, IER5, SETD1B, PNMA5,
CLIP3, RBFOX2, PARVA, ERC1, BTG1, RP11-989E6.13, SF3A2, CLEC2L, CHST15, GATAD2B, ZNF609, MSL1, TGFB3, PTGER4, ADGRA2, LSM14B, SHC1, CHRAC1, TPM3, PABPC1, BICRAL, CT45A5, TENT4A, MIDEAS, CTDSP2,
GAGE2A, TNRC6C, PLK3, MAP3K8, ZDHHC5, ZMYND11, ANTXR1, MICALL1, CCSER2, HDC, STXBP1, AC069368.3, EBF1, ENSAP2, OXTR, CACNB1, ZFAND3, RNF111, MAGEA5P, TICAM1, PI4KA, VIM, PHF2P2, EPB41L2, COPA

Transcription factor: FOXJ2 (forkhead box J2)
